positive regulation of microglial cell activation
Canis lupus familiaris, Gene Ontology annotations

Any process that activates or increases the frequency, rate or extent of microglial cell activation.

Identifier: GO:1903980
Synonyms: up regulation of microglial cell activation; up-regulation of microglial cell activation; upregulation of microglial cell activation
Parent terms: is a positive regulation of macrophage activation; is a positive regulation of neuroinflammatory response; is a regulation of microglial cell activation
Regulates: positively regulates microglial cell activation
Aspect: biological process
Evidence codes: IBA biological aspect of ancestor; IEA electronic annotation

Genes annotated directly (2):
- TAFA3 (TAFA chemokine like family member 3): involved in, IBA; IEA
- TREM2 (triggering receptor expressed on myeloid cells 2): involved in, IEA
